PD137279
Homo sapiens, Probes & Drugs

Targets (4):
- ERBB2 (erb-b2 receptor tyrosine kinase 2): covalent; biochemical pActivity 7.21; cellular pActivity 7.21
- JAK3 (Janus kinase 3): cellular pActivity 5.12
- ERBB4 (erb-b2 receptor tyrosine kinase 4): covalent; biochemical pActivity 8.4; cellular pActivity 8.4
- EGFR (epidermal growth factor receptor): covalent; biochemical pActivity 7.24; cellular pActivity 7.88
